microRNA set: granular component (GO:0001652)
Species: Mus musculus
Database: miEAA, GO Annotations indirect mature

microRNAs (13):
mmu-miR-615-5p, mmu-miR-344-3p, mmu-miR-804, mmu-miR-9-5p, mmu-miR-665-3p, mmu-miR-3075-5p, mmu-miR-709, mmu-miR-1195, mmu-miR-1199-5p, mmu-miR-298-5p, mmu-miR-344c-3p, mmu-miR-539-5p, mmu-miR-3089-5p
